# NCOA3 (nuclear receptor coactivator 3)

Organism: Homo sapiens
Source: ChEA3 tissue library, liver
Content: genes co-expressed with the factor in samples of this tissue

Co-expressed genes (300):
ARID2, SETD2, AHCTF1, PDS5B, TASOR, VPS13C, NF1, FER, TMED8, MBD5, LCOR, SLMAP, PDS5A, ATM, RAPGEF6, USP37, SMAD2, PHC3, NPAT, DPP8, APC, SENP1, TRIP12, DCAF16, KDM3B,
RSF1, KDM5A, UBR5, PCM1, CEP97, WAPL, AKAP11, NIPBL, PHF3, TET2, RLIM, BRWD3, DICER1, FRYL, MYCBP2, CEP68, LRBA, DDHD1, NUP153, ZNF609, LNPEP, SMCHD1, USP33, MTR, RNF169,
ZNF407, DNM1L, PPP1R12A, ERBIN, HACE1, MED13L, ZFC3H1, CEP192, BOD1L1, SCAF8, XPO4, NIN, MGA, MATR3, ZNF236, RANBP2, RICTOR, USP34, ZNF148, LATS1, ALMS1, CPSF2, EPS15, FXR1, ARFGEF1,
STRN, TPR, TEX10, KAT6A, CLASP1, CBL, LIN54, KIDINS220, PIK3C3, CEP128, HIPK1, DDX6, PRR14L, FUBP1, ZKSCAN8, UBXN7, XRN1, CAPRIN1, JAK2, SLK, ARHGAP21, SETX, MIS18BP1, GPATCH2L, USP32,
ARFGEF2, UBR1, ZBTB34, NSD3, CNOT1, RFX7, POU2F1, PCNX4, SBNO1, CCP110, RALGAPB, TPP2, CLASP2, AQR, BBX, ZNF217, SLF2, ZNF207, MECP2, HEATR1, NSD1, TNKS, BICRAL, ANAPC1, ZMYM4,
ZMYND8, RELCH, SP1, WDFY3, EMSY, ATAD2B, RASA1, WAC, VIRMA, PTBP3, CEP135, TCF12, RABGAP1, JARID2, REST, ICE2, SMARCAD1, CHD6, TOP2B, GAB1, FNIP1, PSMD10P1, PCF11, MTREX, ZNF106,
CSDE1, DGKH, EP300, DCP2, DENND4C, ACAP2, BIRC6, BPTF, SHOC2, TRIM33, STXBP5, S100PBP, MMS22L, CEP295, CKAP5, SMARCA5, SCAF11, ATP11B, COG5, NUDT21, CHD8, MED13, U2SURP, HELB, STAG1,
PIKFYVE, VPS13B, BCLAF1, RCOR1, CLTC, EXOC4, MIB1, CDK19, PPP6R3, RB1, ABRAXAS1, REV3L, MTMR12, ARMC8, TASOR2, ATRX, ZNF708, FAM13B, HMGXB4, KDM3A, EPG5, E2F3, RALGAPA1, YLPM1, ZNF678,
SLC12A6, SPEN, DDX17, BRCA2, KIAA1143, VPS13D, KIAA0825, WDR26, CDYL, TAF2, PBRM1, EIF3A, ASXL2, SMCR8, KMT2A, CCNT1, RIF1, INTS2, XPO1, NUP58, HAUS6, EIF4G3, LYST, SENP5, AP3B1,
DYRK1A, TCF20, G2E3, VCPIP1, IPO11, SMARCC1, DHX15, IPO5, PHF20, KCTD20, ADNP2, OGA, PSME4, TBL1XR1, SIN3A, PPIP5K2, MED23, GMPS, DDHD2, RC3H1, KMT2C, PTPN12, TANC1, CPSF6, DMXL1,
ASH1L, RAB3GAP2, ANKRD17, WNK1, SPG11, CHD1, ATP7A, RP11-382A20.3, WDR7, SENP6, BTBD7, DHX9, TLK2, ARPP19, FANCM, KIF20B, XRN2, SHPRH, ZFR, CCDC66, PRKAR1A, ECPAS, AFG2A, AP4E1, ZNF451,
GIGYF2, TAS2R30, ANKRD27, KATNAL1, BACH1, THUMPD1, MLLT10, TNRC6B, TMPPE, ZNF292, ATP6V0A2, CORO1C, VPS8, OSBPL8, PICALM, PRP4K, PEAK1, MLLT3, DHX40, DIS3, PRDM2, DCTN4, ZEB2, RP11-635N19.2, APOL4
